Gene list: MP_ABNORMAL_CAROTID_ARTERY_MORPHOLOGY
Species: Mus musculus
Database: MSigDB 2026.2.Mm, Mammalian Phenotype Ontology
Description: any structural anomaly of the bilaterally paired branched arteries that deliver oxygenated nutrient filled blood from the heart to the head, neck, and brain; of the two common carotid arteries, which extend headward on each side of the anterior neck, the left originates in the arch of the aorta over the heart; the right originates in the brachiocephalic trunk, the largest branch from the arch of the aorta; each common carotid artery divides into an external and an internal carotid artery near the top of the thyroid
Exact source: MP:0004181

Members (44):
P2rx4, Six1, Brd2, Foxm1, Sdhd, Fbln1, Sh3pxd2a, Crim1, Dll4, Rala, Pth1r, Ednra, Chtop, Otulin, Chd7, Setd5, Hoxa1, Vegfa, Phox2b, Edn1, Pax9, Crk, Kctd10, Sema3c, Chrd,
Egln3, Efemp2, Nsun2, Mrtfb, B9d2, Eng, Tdg, Pax3, Shc1, Psph, Atp11a, Foxo1, F2r, Aldh1a2, Rpgrip1l, Enpp1, Morc2a, Tulp4, Gas2l2
